# CHEMBL603129 TTD 00006823

Organism: Homo sapiens
Source: Enrichr library DSigDB
Set type: genes related to a drug: targets, kinase assay hits, perturbation signatures and literature links
Resource: http://tanlab.ucdenver.edu/DSigDB/DSigDBv1.0/

Genes (18):
PAFAH2 RELA MAP1LC3A IDH1 APP MDM4 ADORA1 CFTR NPY2R MDM2 NFKB1 PTBP1 ADORA2B NPY1R GMNN TDP1 JAK2 KCNJ1
